TG(20:2n6/18:4(6Z,9Z,12Z,15Z)/20:4(5Z,8Z,11Z,14Z))
Homo sapiens, Harmonizome dataset HMDB Metabolites of Enzymes

Link: http://www.hmdb.ca/metabolites/HMDB53578
Set type: metabolite
Association: protein-metabolite associations by manual literature curation
Measurement: association by literature curation

Genes (34):
LIPC, MOGAT2, CETP, PNLIPRP1, APOC3, P4HB, PNLIP, MOGAT1, CD36, PNPLA3, CEL, LPL, PLB1, LIPF, LIPA, DGAT2, PNLIPRP2, MTTP, APOA5, APOB, CES1, DGAT1, CPT2, SLC27A1, APOE,
MOGAT3, CPT1A, PNPLA4, LIPE, APOA4, LIPG, CPT1B, MGLL, APOA1
